Organism: Homo sapiens
Source: DSigDB
Evidence: ChEMBL activity

Targets (3):
- CYP2C19 (cytochrome P450 family 2 subfamily C member 19)
- CYP2E1 (cytochrome P450 family 2 subfamily E member 1)
- CYP3A4 (cytochrome P450 family 3 subfamily A member 4)

Compound: Bradanicline
